Organism: Mus musculus
Source: TransmiR v3, ChIP-seq

Level 1: binding at a predicted promoter (1):
- mmu-mir-6236

Transcription factor: Psip1 (PC4 and SFRS1 interacting protein 1)
